T-cell acute lymphoblastic leukemia
Caenorhabditis elegans, Alliance of Genome Resources disease annotations

An acute lymphoblastic leukemia that is characterized by too many T-cell lymphoblasts found in the bone marrow and blood.

Identifier: DOID:5603
Synonyms: acute T-cell leukemia; acute T-cell leukemias; acute T-lymphocytic leukemia; acute T-lymphocytic leukemias; Early T cell progenitor acute lymphoblastic leukemia; MYB-RELATED CONDITION
Parent terms: is a T-cell non-Hodgkin lymphoma; is a acute lymphoblastic leukemia
Child terms with annotated genes: adult T-cell leukemia/lymphoma (3); T-cell adult acute lymphocytic leukemia (3)
Evidence codes: IEA electronic annotation

Associated genes (12):
- C01G5.5 (NADP-dependent oxidoreductase domain-containing protein): implicated via orthology, IEA based on AKR1C3 (Hsa)
- C07D8.6 (NADP-dependent oxidoreductase domain-containing protein): implicated via orthology, IEA based on AKR1C3 (Hsa)
- C56G3.2 (NADP-dependent oxidoreductase domain-containing protein): implicated via orthology, IEA based on AKR1C3 (Hsa)
- exc-15 (NADP-dependent oxidoreductase domain-containing protein): implicated via orthology, IEA based on AKR1C3 (Hsa)
- F53F1.2 (NADP-dependent oxidoreductase domain-containing protein): implicated via orthology, IEA based on AKR1C3 (Hsa)
- npp-10 (Nuclear pore complex protein Nup98): implicated via orthology, IEA based on NUP98 (Hsa)
- rpl-10L (Large ribosomal subunit protein uL16): implicated via orthology, IEA based on RPL10 (Sce)
- rpl-11.1 (Large ribosomal subunit protein uL5A): implicated via orthology, IEA based on RPL11 (Hsa)
- rpl-11.2 (Large ribosomal subunit protein uL5B): implicated via orthology, IEA based on RPL11 (Hsa)
- rpl-5 (Large ribosomal subunit protein uL18): implicated via orthology, IEA based on RPL5 (Hsa)
- ver-1 (Protein ver-1): implicated via orthology, IEA based on PDGFRA (Hsa)
- ZC443.1 (NADP-dependent oxidoreductase domain-containing protein): implicated via orthology, IEA based on AKR1C3 (Hsa)

Further genes annotated to more specific terms (6):
lin-12 rig-6 glp-1 zag-1 zig-4 ceh-63
